# response to leptin

Organism: Mus musculus
Source: Gene Ontology annotations
Aspect: biological process
Evidence codes: IBA biological aspect of ancestor; IDA direct assay; IEA electronic annotation; IMP mutant phenotype; ISO sequence orthology; ISS sequence or structural similarity

Any process that results in a change in state or activity of a cell or an organism (in terms of movement, secretion, enzyme production, gene expression, etc.) as a result of a leptin stimulus. Leptin is a hormone manufactured primarily in the adipocytes of white adipose tissue, and the level of circulating leptin is directly proportional to the total amount of fat in the body. It plays a key role in regulating energy intake and energy expenditure, including appetite and metabolism].

Genes annotated directly (13):
- Stat3 (signal transducer and activator of transcription 3): involved in, IMP PMID:12594516; IDA PMID:16825198; ISS; ISO
- Lrp2 (low density lipoprotein receptor-related protein 2): involved in, IDA (occurs in choroid plexus epithelial cell) PMID:17324488; ISO; IEA
- Edn1 (endothelin 1): involved in, IEA
- Bbs2 (Bardet-Biedl syndrome 2): acts upstream of or within, IMP PMID:18317593
- Lepr (leptin receptor): involved in, IMP PMID:12594516
- Star (steroidogenic acute regulatory protein): involved in, IEA
- Mkks (McKusick-Kaufman syndrome): acts upstream of or within, IMP PMID:18317593
- Slc6a3 (solute carrier family 6 (neurotransmitter transporter, dopamine), member 3): involved in, ISO; IEA
- Bbs4 (Bardet-Biedl syndrome 4): acts upstream of or within, IMP PMID:18317593
- Nr1d1 (nuclear receptor subfamily 1, group D, member 1): involved in, IDA PMID:22166979; IBA
- Ccnd1 (cyclin D1): involved in, IEA; ISO
- Sirt1 (sirtuin 1): involved in, IMP PMID:20620997
- Th (tyrosine hydroxylase): involved in, ISO

Further genes annotated to more specific terms (13):
- Ugcg (UDP-glucose ceramide glucosyltransferase)
- Prmt2 (protein arginine N-methyltransferase 2)
- Inhbb (inhibin beta-B)
- Ca3 (carbonic anhydrase 3)
- Pid1 (phosphotyrosine interaction domain containing 1)
- Acbd7 (acyl-Coenzyme A binding domain containing 7)
- Adipor1 (adiponectin receptor 1)
- Nr4a3 (nuclear receptor subfamily 4, group A, member 3)
- Lep (leptin)
- Gck (glucokinase)
- Fgb (fibrinogen beta chain)
- Ccna2 (cyclin A2)
- Pten (phosphatase and tensin homolog)

Identifier: GO:0044321
Synonyms: response to leptin stimulus
Parent terms: is a response to hormone
Child terms with annotated genes: cellular response to leptin stimulus (19)
